Organism: Canis lupus familiaris
Source: Gene Ontology annotations
Aspect: biological process
Evidence codes: IEA electronic annotation

Genes annotated directly (3):
- SLC25A19 (solute carrier family 25 member 19): involved in, IEA
- THTPA (thiamine triphosphatase): involved in, IEA
- TPK1 (thiamin pyrophosphokinase 1): involved in, IEA

Further genes annotated to more specific terms (2):
- ACP3 (acid phosphatase 3)
- SLC19A2 (solute carrier family 19 member 2)

GO term: thiamine-containing compound metabolic process
The chemical reactions and pathways involving thiamine (vitamin B1), and compounds derived from it.
Identifier: GO:0042723
Synonyms: thiamin and derivative metabolic process; thiamin and derivative metabolism; thiamin-containing compound metabolic process; thiamine and derivative metabolic process; thiamine and derivative metabolism; thiamine-containing compound metabolism
Parent terms: is a sulfur compound metabolic process; is a pyrimidine-containing compound metabolic process
Child terms with annotated genes: thiamine metabolic process (3); thiamine diphosphate metabolic process (4); thiamine-containing compound biosynthetic process (4)
